Organism: Homo sapiens
Source: Probes & Drugs

Targets (4):
- OPRD1 (opioid receptor delta 1): cellular pActivity 5.89
- OPRK1 (opioid receptor kappa 1): cellular pActivity 6.82
- OPRL1 (opioid related nociceptin receptor 1): cellular pActivity 8.44
- OPRM1 (opioid receptor mu 1): cellular pActivity 6.86

Compound: PD090617
